Organism: Homo sapiens
Source: ChEA3 tissue library, upper GI
Content: genes co-expressed with the factor in samples of this tissue

Co-expressed genes (300):
VSIG1, MYRF, B4GALNT3, GATA6, TMPRSS2, AKR7A3, CARNS1, GPRC5C, SERPINA4, UNC5CL, TMEM92, VILL, MLPH, DGKD, PRR15L, CYSTM1, ASPH, ABCC3, CLDN18, ANXA10, SIDT2, RFLNA, HMGCS2, RP11-40A7.2, EEIG1,
TFF2, SLC60A1, DUOX2, PGA4, HNF1A, CAPN8, CA9, RALGAPA2, FA2H, ARL14, PSCA, CBLIF, EPS8L3, DNM2, CTSE, SLC9A3, CYP2S1, SLC26A9, VSIG2, CDC42EP1, NTN4, ITPR3, PRDM16, PLXNB2, PGA5,
FAM107B, ABCC5, LRRC31, HID1, MECOM, CFB, RNF213, CHST13, SRRM2, PNPLA7, OSBPL7, LRIG1, PGA3, PIK3C2G, GOLM1, CCKBR, FOXP4, CYP2C19, RELL1, MUCL3, PTPRH, CGN, ATP4A, ABHD2, ADH1C,
CREB3L3, SLC29A2, TMEM63A, FMO5, RASSF7, C16orf89, ST6GALNAC1, KCNQ1, FAM20A, FGD4, RPS12P27, RCC2P6, ATP8B1, RP11-814E24.3, PSAPL1, YBX1P7, AC069063.2, C3orf52, RP11-49K24.9, RP11-430H12.2, ARHGEF28, UGT2A3, SPINK1, RP11-118B18.3, XYLT2,
FER1L4, CAPN13, SHROOM3, BHLHA15, RP11-402P6.9, LIPH, ESRRG, FOXA2, B3GNT6, MGAT4B, BNIP5, SLC44A4, LDHAP5, ACER2, ANXA4, FOXA3, AFTPH, MUC5AC, TSPAN8, PI4KA, LRP5, GNMT, NOMO3, ACSL5, SULT1C2,
CPA2, BAIAP2L1, ADAM9, FTLP14, RTEL1P1, BCL2L15, EFCAB14, CYCSP4, ARFGEF3, ARSDP1, RAP1GAP, ATP1B1, EPN1, FOXA1, AC234582.1, GCNT1, GMDS, PIM3, SLC26A1, UBR4, SPATA13, FZD5, SLC41A2, HIPK2, SLC9A1,
SGK2, RPL17P17, FERP1, BCAS1, MST1R, GPX2, RP11-48O20.5, SIK2, FEZF2, ZBTB12BP, GALNT3, INF2, COX5BP3, RP11-400G3.5, DOCK5, DAZ2, SERPINA3, IGHV4-28, FXYD4, BNIP3P8, HTR5BP, NBEAL2, DUSP4, KCNN4, RPS27P16,
IHH, XXBAC-B562F10.11, SETP10, YBX1P4, STARD10, TCF3P1, ATP6V1G1P4, AC005041.11, TUBBP2, DAPK1, MMP15, KIF13B, ALDH1A1, SLC39A14, PPARG, IGHV3-52, RP11-125H8.1, SRCAP, AKR1C5P, AC087762.1, ARL5AP4, SLC12A7, RP11-367E12.4, GATA5, SLC25A38P1,
TRNP1, SLC9A2, IGLC7, RP4-593M8.1, ELK2AP, RP11-407N17.3, GRPEL2P2, LNX2, GBA2, BAIAP2L2, UBE2Q2P10, KRASP1, SDC4, AL358113.1, CTD-2355J17.2, CICP19, COTL1P2, RP11-5A11.2, CTB-158E9.2, RP11-204C16.4, KB-1592A4.16, SEPHS1P4, ATP5MC2P4, SEL1L3, RP11-510P12.1,
RP5-862P8.2, DYNC1I2P1, AKR1C3, MTND1P3, ACADVL, ATP2A3, MARK3P1, TSPAN15, PCNX3, GSTA1, ARHGEF11, LGALS2, ELOVL4, RP11-759L5.2, LENG8, FTH1P11, KMT2D, CDK18, SMG1P3, MLLT6, EGLN1P1, PTPRM, GAK, QSOX1, BIRC3,
RP11-627K11.3, AC121251.1, PFN1P1, TC2N, HNF4A, IGF2R, NDFIP1P1, LYZ, CHKA, SQSTM1, ELAPOR1, NDUFA3P1, TRAK1, TMEM82, SH3BGRL2, TBC1D8, TRIM50, ACACB, CDC42BPB, XPOTP1, KIF12, FAR1, CFL1P3, CHGA, BATF2,
ERN2, RGL3, SMYD1, MUC1, AGR2, ADAM1A, NPIPB5, RP11-382D8.3, SLC4A4, BMP3, RP4-809F4.1, RP11-17E4.1, NHSL3, HPN, COBLL1, RP11-57K17.1, RAB17, GLUL, RNF128, RBM47, KCNJ16, HNRNPA1P49, SEMA4G, PDCD4, CH17-184J24.1

Transcription factor: GATA4 (GATA binding protein 4)
